Organism: Drosophila melanogaster
Source: Gene Ontology annotations
Aspect: biological process
Evidence codes: IMP mutant phenotype

Genes annotated directly (1):
- psidin (phagocyte signaling impaired): involved in, IMP PMID:17208189

Further genes annotated to more specific terms (35):
- imd (immune deficiency)
- IKKepsilon (I-kappaB kinase epsilon)
- CG32817 (uncharacterized protein)
- Mmp2 (Matrix metalloproteinase 2)
- Dredd (Death related ced-3/Nedd2-like caspase)
- key (kenny)
- Tak1 (TGF-beta activated kinase 1)
- CG13373 (uncharacterized protein)
- bsk (basket)
- cGlr1 (cGAS-like receptor 1)
- GNBP2 (Gram-negative bacteria binding protein 2)
- mir-308 (mir-308 stem loop)
- Diap2 (Death-associated inhibitor of apoptosis 2)
- IKKbeta (I-kappaB kinase beta)
- Fadd (Fas-associated death domain)
- Rel (Relish)
- cGlr2 (cGAS-like receptor 2)
- ECSIT (ECSIT)
- hep (hemipterous)
- PGRP-LC (Peptidoglycan recognition protein LC)
- Toll-7 (Toll-7)
- mtd (mustard)
- kay (kayak)
- PGRP-LE (Peptidoglycan recognition protein LE)
- CG3176 (uncharacterized protein)
- ben (bendless)
- Tab2 (TAK1-associated binding protein 2)
- Myd88 (Myd88)
- foxo (forkhead box, sub-group O)
- Jra (Jun-related antigen)
- eff (effete)
- Sting (sting)
- GNBP3 (Gram-negative bacteria binding protein 3)
- GNBP1 (Gram-negative bacteria binding protein 1)
- Uev1A (Ubiquitin-conjugating enzyme variant 1A)

GO term: activation of immune response
Any process that initiates an immune response.
Identifier: GO:0002253
Parent terms: is a immune system process; is a positive regulation of immune response
Child terms with annotated genes: activation of innate immune response (32); immune response-activating signaling pathway (33)
